# low-affinity sodium:dicarboxylate symporter activity (GO:0015361)

Organism: Homo sapiens
Source: miEAA, GO Annotations indirect mature

microRNAs (1):
hsa-miR-124-3p
